Organism: Mus musculus
Source: CellMarker 2.0
Tissue: Retina
Condition: normal

Marker genes (12):
- Aif1 (allograft inflammatory factor 1): experiment (PMID 33836603)
- C1qa (complement component 1, q subcomponent, alpha polypeptide): experiment (PMID 33555074, 35191836)
- cpMΦ: experiment (PMID 33555074)
- Csf1r (colony stimulating factor 1 receptor): experiment (PMID 33836603)
- Cx3cr1 (C-X3-C motif chemokine receptor 1): experiment (PMID 30886411)
- Hexb (hexosaminidase B): experiment (PMID 33555074)
- mMΦ: experiment (PMID 33555074)
- P2ry12 (purinergic receptor P2Y, G-protein coupled 12): experiment (PMID 35309305)
- pvMΦ: experiment (PMID 33555074)
- Sparc (secreted acidic cysteine rich glycoprotein): experiment (PMID 33555074)
- Tmem119 (transmembrane protein 119): experiment (PMID 35309305)
- Trem2 (triggering receptor expressed on myeloid cells 2): experiment (PMID 33836603)

Cell type: Microglial cell, Retina
Cell Ontology: CL:0000129
Papers: Scalable analysis of cell-type composition from single-cell transcriptomics using deep recurrent learning. Nature methods 2019 (PMID 30886411) | Mapping the origin and fate of myeloid cells in distinct compartments of the eye by single-cell profiling. The EMBO journal 2021 (PMID 33555074) | A specific RIP3 subpopulation of microglia promotes retinopathy through a hypoxia-triggered necroptotic mechanism +. Proceedings of the National Academy of Sciences of the United States of America 2021 (PMID 33836603) | Diversification of multipotential postmitotic mouse retinal ganglion cell precursors into discrete types. eLife 2022 (PMID 35191836) | Neuroinflammation, Microglia and Implications for Retinal Ganglion Cell Survival and Axon Regeneration in Traumatic Optic Neuropathy. Frontiers in immunology 2022 (PMID 35309305)
